Organism: Homo sapiens
Source: Enrichr library Enrichr Submissions TF-Gene Coocurrence
Set type: genes that most often occur with a transcription factor in gene lists submitted by users
Resource: http://amp.pharm.mssm.edu/Enrichr

Genes (299):
RPS9, VIM, RBMX, HOOK2, ILF2, GTPBP4, HNRNPD, PSMB3, HNRNPM, IPO5, TFRC, PHGDH, TPI1, RPL3, PABPC4, RPS6, HNRNPL, ILF3, RPN1, GAPDH, PSMC3, PRMT5, YARS1, ALYREF, ABCE1,
NPM1, PRPF8, RPL27, RPS8, PSMB2, SRSF3, U2AF2, DDOST, PHB1, PPIA, ADSL, RPS24, HSPA8, SF3A1, XPO1, CSE1L, SRM, RPS19, PSMD14, DNAJC9, PRDX1, MCM7, KHSRP, KARS1, HSPD1,
EEF1A1, SSB, RCC1, STMN1, CDC20, NUDC, SF3B3, ATP5F1B, CCNB1, ATP5F1A, EIF3B, PCNA, DNAJA1, RRM1, CCT8, RPS4X, HSP90AB1, ERH, HSPH1, DDX21, PARP1, SF3B2, PHF5A, RPSA, RUVBL1,
RPL35, HNRNPC, VCP, SRSF2, HNRNPH1, SYNCRIP, TOP2A, LDHA, CCT2, HSP90B1, CTPS1, STIP1, MCM6, DDX5, GNL3, DDX1, GPI, HNRNPA3, SNRPD1, RBBP4, RPLP0, PABPC1, RPL19, EIF3I, RPS5,
RPL12, DNMT1, RRM2, RFC2, PCBP2, SLC25A5, DEK, CTDSP2, EIF4A1, PUF60, PSMD1, FUBP1, ETF1, RPS25, SFPQ, IMPDH2, PGD, PSMA7, TRAF3, PRPF19, HNRNPU, RFC4, RPL4, TUBB, RSL1D1,
PTBP1, APEX1, LMNB1, PRMT1, CDK1, FLNB, DDX39A, RPA1, AK2, CCT5, MATR3, SRSF7, RPS2, PCBP1, YWHAZ, EIF3A, MCM4, SSRP1, DHX15, FBL, POLR1G, IARS1, PA2G4, RCC2, SRSF1,
FUS, SNRPF, PGK1, PSMA4, SF3B4, AHCY, SUPT16H, DDX46, POLR1B, RPL31, EIF5A, MSH6, RPL10A, EIF3D, SNRPE, NUDT21, RPL7, RFC3, EPRS1, YBX1, RPS21, PSMA3, EIF3L, KHDRBS1, HMGB1,
TRIM28, NME1, EIF3G, ATIC, SNRNP40, ACTL6A, NOP56, NAP1L1, RPL14, PITRM1, HNRNPA1, TUBB4B, NUP93, LRIG1, EIF4A3, RPS15A, PRNP, RPL22, PSMC2, C1QBP, RPL24, MCM3, XRCC6, MCM5, RACK1,
PHB2, BHLHE40, PTMA, PFN1, CACYBP, PPM1G, TCP1, SRSF6, ENO1, HNRNPAB, PKM, KPNB1, CFL1, HSPA5, SF3B1, HNRNPK, RPS11, RAN, DKC1, SMC4, RPL8, HSPA9, NHP2, HDAC1, EBNA1BP2,
HNRNPA2B1, PARK7, PSMC5, SERBP1, PSMD2, SNRPA1, TMPO, ANXA2, CCT4, CCT7, NOP58, TRA2B, G3BP1, BRIX1, MRPS12, TUBA1B, RANBP1, RPL5, NOLC1, HAT1, MCM2, CCT3, LMNA, SNRPD2, SNU13,
VDAC1, FKBP4, RPS14, H2AZ1, EEF1G, RPL11, LRPPRC, XRCC5, SRRT, NCOA3, MYH9, PSMD12, NASP, SET, HNRNPR, HSP90AA1, MRTO4, AURKB, RARS1, EIF2S1, DHX9, TARDBP, SNRPB, SNRPD3, DDR2,
NOP2, HMGB2, HSPE1, PAICS, FEN1, NONO, RPS3, RPS13, CCT6A, SAE1, KPNA2, HNRNPF, EFTUD2, RPL6, NUCLEOLIN, PPA1, DDX18, EEF2, ACTB, PSMA5, BUB3, RPL23, RUVBL2, MRPS7

Gene list: SF3A3
